Phenotype: abnormal hippocampus development
Species: Mus musculus
Database: Mouse Genome Informatics, Mammalian Phenotype annotations of single-gene genotypes
Description: improper differentiation of the hippocampus
Identifier: MP:0000808
Synonyms: abnormal hippocampal development; hippocampal dysgenesis
Parent terms: is a abnormal hippocampus morphology; is a abnormal forebrain development

Genes whose perturbation gives this phenotype (20):
- Arx (aristaless related homeobox): Arx<tm1Kki>/Y PMID:12379852
- Chn2 (chimerin 2): Chn2<tm1.1Alk>/Chn2<tm1.1Alk> PMID:22726444; Chn2<tm2.1Alk>/Chn2<tm2.1Alk> PMID:22726444
- Gli3 (GLI-Kruppel family member GLI3): Gli3<Pdn>/Gli3<Pdn> PMID:2323034
- Id4 (inhibitor of DNA binding 4): Id4<tm1Mais>/Id4<tm1Mais> PMID:15469968; Id4<tm1Fsky>/Id4<tm1Fsky> PMID:15882580
- Lef1 (lymphoid enhancer binding factor 1): Lef1<tm2Rug>/Lef1<tm2Rug> PMID:10631168
- Lhx5 (LIM homeobox protein 5): Lhx5<tm1Lmgd>/Lhx5<tm1Lmgd> PMID:10325223
- Lmx1a (LIM homeobox transcription factor 1 alpha): Lmx1a<dr-J>/Lmx1a<dr-J> PMID:1638738
- Mbd1 (methyl-CpG binding domain protein 1): Mbd1<tm1Fhg>/Mbd1<tm1Fhg> PMID:12748381
- Mdk (midkine): Mdk<tm1Tmu>/Mdk<tm1Tmu> PMID:10683378
- Neurod1 (neurogenic differentiation 1): Neurod1<tm1Mjts>/Neurod1<tm1Mjts> PMID:10639171
- Nfib (nuclear factor I/B): Nfib<tm1Rmg>/Nfib<tm1Rmg> PMID:15632069
- Nr4a3 (nuclear receptor subfamily 4, group A, member 3): Nr4a3<tm1Omc>/Nr4a3<tm1Omc> PMID:15456880
- Psen1 (presenilin 1): Psen1<tm1Shn>/Psen1<tm1Shn> PMID:9160754
- Ptpn6 (protein tyrosine phosphatase, non-receptor type 6): Ptpn6<me>/Ptpn6<me> PMID:11745639
- Sema3f (sema domain, immunoglobulin domain (Ig), short basic domain, secreted, (semaphorin) 3F): Sema3f<tm1.2Ddg>/Sema3f<tm1.2Ddg> PMID:12890759
- Tlr3 (toll-like receptor 3): Tlr3<tm1Flv>/Tlr3<tm1Flv> PMID:20713712
- Trp73 (transformation related protein 73): Trp73<tm1Fmc>/Trp73<tm1Fmc> PMID:10716451
- Zbtb20 (zinc finger and BTB domain containing 20): Zbtb20<tm1.1Wpjz>/Zbtb20<tm1.1Wpjz> PMID:19273596
- Zfp521 (zinc finger protein 521): Zfp521<tm1Nohk>/Zfp521<tm1Nohk> PMID:24676388
- Zic5 (zinc finger protein of the cerebellum 5): Zic5<tm1Sia>/Zic5<tm1Sia> PMID:15736266
